Gene set: nasopharynx carcinoma
Species: Homo sapiens
Database: Harmonizome dataset GWASdb SNP-Disease Associations
Description: A pharynx cancer that is located_in the nasopharynx, the uppermost region of the pharynx or throat, where the nasal passages and auditory tubes join the remainder of the upper respiratory tract. (Human Disease Ontology, DOID_9261)
Link: http://jjwanglab.org/gwasdb/gwasdb2/gwasdb2/go_trait/DOID:9261
Set type: disease
Association: gene-disease associations by manual GWAS curation
Measurement: genetic association by data aggregation from genome-wide association and other genetic association studies

Genes (84):
FGFR2 CHRNA3 KITLG MSMB SMAD7 CDK10 HYKK ALDH2 ADH1B ITGA6 IRF4 IKZF1 ARID5B HNF1B BARD1 TERT PIGU PDLIM5 CDKN2B-AS1 CASC15 TYR BAK1 GABBR1 RTEL1 PADI6
APOM POLR1HASP CLPTM1L ACOXL PSCA NR5A2 EEFSEC SLC22A3 SP140 POU2AF3 EMBP1 LMTK2 PLA2G6 FARP2 TNFRSF19 LSP1 PRKD2 RHPN2 EHBP1 PHLDB1 MECOM CDH1 THADA RNF146 ITGA9
MAP1LC3B2 COL1A1 CTBP2 RAD51B MT1A CEBPE ZNF230 MTAP TNRC6B TGM5 ACTA2 LINC00299 EIPR1 JAZF1 CTDSPL UCK2 RYR2 ABCC4 PKHD1 RBMS3 KCNE4 HAPLN1 CPEB1 ST6GALNAC3 SDCCAG8
KCNMB2 FBN1 GRIK1 SPATA22 IL1RAP HCN1 PARD3 CEMIP HLA-F
